# E2F1 (part 1 of 2)

Organism: Homo sapiens
Source: Harmonizome dataset JASPAR Predicted Transcription Factor Targets
Set type: transcription factor
Association: target gene-transcription factor associations predicted using known transcription factor binding site motifs
Measurement: association by computational motif search

E2F transcription factor 1. The protein encoded by this gene is a member of the E2F family of transcription factors. The E2F family plays a crucial role in the control of cell cycle and action of tumor suppressor proteins and is also a target of the transforming proteins of small DNA tumor viruses. The E2F proteins contain several evolutionally conserved domains found in most members of the family. These domains include a DNA binding domain, a dimerization domain which determines interaction with the differentiation regulated transcription factor proteins (DP), a transactivation domain enriched in acidic amino acids, and a tumor suppressor protein association domain which is embedded within the transactivation domain. This protein and another 2 members, E2F2 and E2F3, have an additional cyclin binding domain. This protein binds preferentially to retinoblastoma protein pRB in a cell-cycle dependent manner. It can mediate both cell proliferation and p53-dependent/independent apoptosis. [provided by RefSeq, Jul 2008] (NCBI Entrez Gene Database, 1869)

Genes (4187):
MID1, ADD3, EFNA5, PELO, TP53, TCTA, TMEM132D, APEX1, KIR2DS1, RCC2, HASPIN, CACNB4, ZNF536, MSRA, KCNC4, HEY2, BTN3A1, NKX2-8, CDHR5, KARS1, PLEKHG4B, H3C10, HUNK, MFSD11, ATP6V1G2-DDX39B,
TINF2, ASAH2B, APPL1, B3GNT2, EXOSC1, OAS1, RELT, OTUD1, GPR84, ROM1, PDGFA, SENP3, CBX4, LAD1, CDC25B, CEACAM1, COQ8A, CAV1, SYT2, AGRP, BTG2, RPS15, RUNX1, CYP1B1, FBXL5,
OTULINL, POGLUT3, ERI3, ABCB10, REEP1, DERL3, IFT25, SQSTM1, MFAP1, TMEM183A, DEK, MT1F, PROSER1, CACHD1, C1orf226, PPP3CB, TOMM6, OGA, LY6H, TRMT61B, ARNT2, MBTD1, ZNF668, NFIB, MATCAP1,
NIPAL3, ASMT, FKBP15, SSBP3, F3, IKZF2, EMX1, ZNF408, MAU2, PSMD13, PTH, EEF1E1, MYO1C, EML1, IFITM5, CPSF2, CYP27A1, MAP3K7CL, CSNK1G2, ZFYVE27, BMAL1, SPHK2, ZCCHC14, RIBC2, MAGED1,
RAB8A, SCO2, GPR50, MNT, ATP2B3, KIAA1549, SPTSSB, GCK, CWC22, HNRNPA1, MAP3K13, AEBP1, ACAA1, KCNH5, PEX39, TBC1D17, AFAP1, FCRL5, PROSER3, GSTM1, OXR1, PDIK1L, KEAP1, MTA2, EIF4A2,
CNOT4, POTED, NDUFA10, CBLN1, SYNRG, OR2L13, HBM, ING2, TBC1D4, IRAK4, PLSCR2, UBE2I, CLDN9, ABL1, SORCS3, MVK, AMH, SLC35C1, YWHAB, CD4, ASB3, EBF4, ZNF816, CACNA1A, SCNN1D,
CLLU1-AS1, TBX6, RANBP1, EP300, AADAT, RAC1, LTBP3, XPO1, BPTF, FAM90A1, CHRNG, TJP1, TTC23L, ZFTRAF1, H2BC13, ACTR1A, CLDN5, NEU4, USP51, INTS9, ZNF503, RBM12, GPR61, SHTN1, PRKDC,
ALDH18A1, PEX11G, GBX2, C3orf52, DPYSL5, F8A1, PDE8A, SLC25A40, C1orf53, RPE, CEP63, RNPS1, RPL31, PRAMEF15, ZNF684, RGS2, GPS2, LRIG3, KRT6A, NGEF, MEMO1, ACAP3, NPAT, MYOZ1, ZNF547,
DNAJC21, FAM20C, KIF11, MILR1, GTF3C4, HDAC6, CHTF8, SIL1, PAXX, TRIM24, CDC20B, KIAA0513, SPRY4, NELFB, ISY1, BRD3, PTPN6, LRP12, CDKN1C, POP7, KIR3DS1, PPP3R1, KCNC3, SS18L1, GALNT6,
SEMA3F, CPAP, PHF5A, AEN, TSEN34, GABRR1, MELTF, DSE, GGA1, SSX5, TP53I13, SLC24A3, FAM110A, SHLD2, TSPAN7, HSD3B7, ACTN1, AK4, YY1, NFATC3, CITED2, RNF32, EFEMP2, C1orf174, FAIM,
CNFN, MACROD2, RASSF8, GFRA2, IGHMBP2, PYY, HHIPL1, RSU1, CTU1, CITED1, SLC35F1, AMMECR1, TRAF7, KIR2DS2, ZNF700, SLC16A12, GARIN5B, CLASP2, BCAT2, KRTAP5-2, LMF2, BNIP3, ENPP1, NRXN1, ARHGEF18,
FZR1, VPS11, SLC22A17, MACROH2A1, KIF17, IL4I1, ZNF224, ABCF1, SKI, SSBP4, PLEKHJ1, ATXN1, CPT2, TBX4, BMP8A, SFXN2, IRX4, ADARB1, CALM1, UBTD2, CORO7-PAM16, SAMD4A, KIAA0040, IMPG2, TMEM184B,
BSND, PLAGL1, OPRL1, HDAC7, REXO4, CALCR, CHP2, SDF4, CDC42BPB, TRMT112, SPTBN4, AK7, TOMM40L, POLA1, PNPLA4, NKAIN2, HSD11B2, FLYWCH2, HEXIM1, MYO1D, AP2A2, INSIG1, HSD17B11, PHYHIPL, UCKL1,
TTI2, SORBS2, HECTD4, TNXB, KIR2DL1, KLHL17, ST6GAL2, ACTR3C, EPHA6, ANKRD12, PUS3, TSEN54, ELN, BYSL, POTEB, SLC6A15, MOSPD2, MRPL12, TSPY1, DIP2C, APCDD1, KCNK7, TNFRSF4, LHX3, CTNNBIP1,
DNAH17, TSPAN6, CYP21A2, MRM2, MRPL16, RYK, PTPRT, AVPR1B, PDCD11, ARL4A, EXTL2, TRERF1, PDXK, LMO3, RFLNB, HADHB, NTNG1, PLA2R1, MIDN, DPP10, WRNIP1, CHMP1B, SRGAP1, SESN1, MINAR1,
LAMB1, PRR20A, JOSD1, SSR4, ZNF112, FYB2, PSMD4, GOLGA3, DERL2, KRTAP2-4, FCAR, ZBTB4, BSG, MPV17L2, IRGQ, PET117, FBXO36, DMTF1, PDE2A, ZNF570, SCARF1, BTBD9, KATNIP, MYNN, DUSP4,
PAXIP1, PLEKHG6, PPP4R3A, DUX4L8, UBE3D, COL22A1, CNOT6, HES4, DTHD1, TMEM45A, MAP3K12, HSPE1, DBF4, SLITRK5, FZD7, CDC6, TRAPPC2L, LOXL3, PRKG1, HS6ST3, LYL1, ANP32E, PLCG1, C1QTNF8, ANXA2R,
TCF7L1, E2F1, PEDS1, QSER1, ZSCAN29, TMEM143, RREB1, PMFBP1, MZT2A, PHPT1, ZNF41, ANKIB1, PHACTR3, GTF3C5, PHF2, PTGES2, PFKFB3, SUGP1, WNT7B, TBCD, CYP1A1, STRBP, FAM153CP, DISP3, WDR37,
TTC16, LOXHD1, PSMF1, XRCC5, NDUFB10, TTPAL, GPBP1, ADGRB3, GLOD4, OPN3, QRICH2, CELA3B, TRIM39, CASK, PNMA1, FCGR1BP, ATP5PB, ZFP36L1, PMF1, ZNF468, CTBP2, TEDC1, KIFC2, NUDT11, IRF2BP2,
LMO7, TXNDC16, UST, GPX4, TLX3, EAPP, ARL3, CEP85L, QKI, FBXO3, PTGR2, DHX9, KDM2B, ZNF586, SELENOO, RASGRP1, TEN1, HIP1R, MGAT3, THAP4, RAP2A, CNIH2, CACYBP, ALDH6A1, CBY1,
SHKBP1, ACSS1, SLC4A4, DHX38, TTC7A, SOX5, GDNF, MYBL1, PNLIPRP3, THEM6, TRIL, DARS2, UBTD1, MYL6, GOLGA6L6, PLA2G3, NBPF14, NFATC4, PRAC1, COLEC10, PGM1, CCDC92, LRRC38, DTX1, STX16,
TMEM141, CYFIP2, PKDCC, VARS1, ATF3, VPS13A, CLDN19, BNC1, ARHGEF40, MAGEL2, MTSS2, GLI4, UCP2, ZNF354A, GPX3, SRPRB, SRSF2, VPS9D1, ADGRB2, CCDC81, RHBDD1, IDH2, SLC75A1, SEMA4C, WDR82,
NUCLEOLIN, FNDC3B, RNF4, ANXA6, H3C11, TMCC1, CSPP1, RCSD1, LILRB4, SLC6A3, ZDHHC5, ZBTB1, SLC37A4, PAIP1, HS6ST1, OLFM1, CYP39A1, CLK3, ANKRD13C-DT, RTP4, TXLNG, SHC3, HPCA, GRB2, ECHS1,
NR2E1, PRR18, NCBP1, POLR2F, ESX1, MYF5, TCERG1L, GLIS3, FCHSD2, CCNF, CKB, UGP2, DECR2, SCN4B, FUT8, WNK3, ZNF620, RINT1, UBE2Q2, OTOP2, RBM17, CANX, M6PR, RAP1GAP, ETFB,
NCKAP1, MRPL41, WDR45, LCNL1, TAT, PANK4, ALKBH7, PQBP1, HAAO, SF1, DHX16, AARSD1, RPTOR, HYAL3, XPC, BCOR, SMO, GATAD2A, RBM38, NAP1L4, KIAA0586, CGB7, SCARB1, MDM2, ZNRF3,
CYRIB, TTLL12, TRIM45, ARHGAP11B, CDHR1, DUS2, ISCU, ARMC5, MAJIN, PPM1M, SURF6, LOX, KAT8, PPP2R2C, CCDC136, DOK1, EZH2, KLF11, H2BC21, PDLIM2, BASP1, NDUFA13, CCDC28B, LARP1B, BZW2,
NOLC1, CD200R1, TMEM161A, ZNF367, TSPAN11, HOXC10, BTF3L4, CNGA1, KBTBD3, PLEKHO2, ATP10A, POMGNT2, RAPGEF3, MSLN, CTCF, ORAI1, SH3RF2, DTX4, SCAF1, NBAS, RDH10, NPHP4, CCND3, PSMG2, GALK2,
QTGAL, SEC14L1, DCK, A4GNT, INKA2, F7, KLHDC4, PPP2R5C, HSPBAP1, PRAMEF10, DUX4L7, RANGRF, OSBPL2, FRMPD2, C4orf46, NR2F6, RAB11FIP5, DENND4B, NPC2, COL6A3, POLA2, CDT1, WAC, PYGL, TCF7L2,
GATD1, SLC35G6, TBX2, SV2C, CHIC2, FAM204A, CLU, PROC, EPPK1, STIP1, ATG3, EEF2K, FIS1, TXNL4B, TRAK2, ICA1, ARHGAP24, TMEM132B, SH3BP2, SYNCRIP, TFAP2A, VEGFA, LYNX1, TCTN3, NEDD4L,
POGZ, PCNA, ANAPC4, KIF26B, CDC73, GAMT, IREB2, FASTKD2, FZD5, TMEM42, MTFP1, MRPL37, POU4F1, HERC2, PPP4R2, ST3GAL4, SMARCD1, SETBP1, ACO2, CATSPER2, UGCG, SLC25A29, KDM3A, TBCE, TLCD4-RWDD3,
CALCOCO1, SGSM2, PCDH15, CELF2, NAA16, TOB1, AGAP1, ACTG1, GPRASP3, SERPINE1, AKR7A2, GPRC5B, MSANTD3, SSX2, SNF8, SLC5A6, STAG3, TENT4A, CTF1, WAPL, MAP2, LIMA1, FASTKD4, ABHD12B, TLR10,
PEX2, PCSK2, DDIAS, ETV1, EZR, NXPE3, KLK11, PLLP, KRTAP5-10, ADCY1, TBC1D9B, CD300LD, RMND1, METTL14, POPDC1, ERC1, TNPO3, HNRNPF, ELOA, ARHGEF10L, RSPO3, STIL, LPCAT3, ZNF90, NLRP3,
PDZD4, FKBP14, UBQLN4, RBM46, TPD52L2, EHMT2, HNRNPUL1, AGBL5, ME3, GSTA4, TMEM41B, CBX8, RNF5, PLAT, SYCP3, SIAH1, ST3GAL6, TEX264, KCND3, RUSC1, FOXL1, COBLL1, GMEB2, TNFSF13B, NDUFC1,
DSP, CENPI, WDR6, LRTM2, FAM222B, CCNC, RPS20, ERRFI1, EGR2, NICN1, PCDHA6, EIF3B, ZNFX1, TAL1, ANKRD27, NUP188, NYAP1, PCDHGA11, CETN1, NEDD4, TLR5, PCNP, NOL7, POU3F2, NLRP2,
PSIP1, GSE1, FASTK, POLR3G, TNFRSF25, MANEAL, PLEKHH1, GLRX3, GPD2, KIR2DL2, ALS2, KLK9, SGMS1, ATP2C2, NR4A2, FBXO9, SRCIN1, SUV39H2, CXorf58, PGLYRP1, RABL2B, AKAP1, TMEM255B, BAG4, ACSL6,
AMPD1, LRRN4, WDFY3, PRAMEF9, RAB3GAP1, WIPI2, NSG1, LINC00685, GAD2, COMTD1, PABPC4, CTSC, MAN1C1, MLH1, RAVER1, TEX35, XYLT1, VAV2, VPS28, KANSL1, AK2, TJP2, FGFR1, PCSK4, SPZ1,
CYB561A3, EXOC8, YWHAZ, EVI2B, PODN, NFKBIB, ZNF821, BMP2, DEF6, DUX4L5, TAFA2, TBX22, SSX1, SNX15, PFKP, CCL11, BEND6, TOX, ADGRL1, RAB11FIP4, QPCT, SLC25A10, PRKCD, EPM2AIP1, HMX1,
LINC02908, RGL1, OSR1, HES6, OSBPL9, GTF2F1, TSSC4, TMEM54, SEC16A, TPTE, GAD1, ARHGAP6, SH3BGR, LIN54, SIVA1, KCNK9, KCTD13, HRAS, FRAT2, VMAC, ANKRD20A2P, TCAF1, TTC17, PNMA8A, TMEM185A,
HRK, OBSL1, FUBP1, CXCL17, WDR25, LIMK2, ARK2N, AIRE, ELAVL3, OTUD4, CPT1C, PABPC1L2B, NEU1, PHC2, HIC1, PHETA2, PITPNM1, SLC22A3, DYRK1A, BTG3, CPNE2, SEC24C, KLF12, INHBB, GALNT2,
FAM76B, ZNF214, CABLES2, CXCL14, APOA2, PLPPR1, SLC39A14, SSX3, CMTM3, METRN, ATP1B3, KLRC3, KCTD1, MEAK7, RPL7, ABTB2, DUX4L4, OGDHL, LINC02872, ZSWIM5, DDX10, CCHCR1, LDHD, CNNM2, GABRA2,
MEF2D, TSLIG1, SLX4, CUX1, ACP1, COL9A2, RAP2B, KIR2DL5A, P4HA2, SLC2A11, ESRRG, LRRC57, TM2D2, DNAJB14, NFS1, METTL21A, ZNF34, GAS1, CD40LG, RAI14, AFTPH, BHLHE40, ADCY2, RPSA, SFMBT2,
ATP5F1B, PRH1, ZNF396, FBXO45, AP5S1, RNF216, LRRFIP2, OTULIN, CARD9, ACTR1B, PTPN1, RASD2, COL11A1, CTDP1, CXCL5, TPMT, HECW2, TOP6BL, LCORL, MEGF9, XRCC3, YTHDF1, TFCP2L1, KLHL2, CYP4F8,
P2RX1, MRPS9, DENND6B, NDUFS7, PLA2G4A, AXIN1, INPP4B, RPRD1B, ADPRM, EYS, FSTL4, ZBTB5, SLFN13, DNER, PPP1R35, OGFOD1, MAX, UBQLN1, ETS1, EVX1, TNF, KIF20A, HCFC1, MADD, TMEM37,
RRAS2, CCNA1, SCN5A, CHMP6, KRT17, CISH, MUC6, PIGZ, CTNS, DGCR6, KCNN2, ERP29, SAMTOR, CLEC11A, RELN, PBDC1, SLC16A4, ARHGEF26, CNPY1, MMP16, GATA2, CTSD, ICAM5, REEP6, TUBB2A,
PHKB, COA3, MARK3, RABL2A, USP37, LANCL3, ACVR1B, LSM12, UBAP2, COPS8, BRME1, CEMIP, CPEB3, C18orf63, ORAI3, NRP1, RXFP3, COQ8B, GART, SNAP29, PAX3, TBCB, ANKS1A, IQUB, TSPAN17,
RASAL3, DUSP1, KCNIP2, PROX1, UBE2E2, TTC1, TNFSF14, SANBR, HSH2D, RNF40, CREB3L2, LNPEP, FKBP2, CHST2, PEX1, PTPRG, PGA5, VWCE, HMCES, CNRIP1, SLC3A2, OTX1, FLOT1, IFT38, NAA10,
IFT27, PLCL2, GSPT1, RASL10A, LEPR, LDLRAP1, ZNF613, LRRC42, UBE3C, UBXN6, MAK16, PDIA4, ZNF566, ESYT1, ZC3HAV1, VKORC1L1, MIR3687-1, SGCE, DTL, EVA1C, CEP112, ATP1B1, CYLD, PRKAA2, ATP5F1D,
GNL3, LMNTD2, FGFRL1, KRTCAP3, CHPF, ARHGAP1, BRMS1L, DBP, ATP5MC3, PPEF1, PARP2, RETREG3, F2RL1, SERHL2, PPME1, SLC10A7, SNAI2, TGIF2-RAB5IF, KPNA3, DHX40, MYH10, MUTYH, UROD, SAMD14, CCDC191,
ECE2, DMRTA1, SF3B3, PURB, SPRTN, CTDSPL, ZFAND6, RSPH10B, ERMP1, PACS2, TEF, PTPN22, PSMB7, ASPHD1, MUC7, FDCSP, SLC1A4, CTBP1, CISD3, ANKAR, ZNF488, ANKRD18A, CCNO, TIGD7, TRIML2,
EXOG, PDLIM7, SLC9A1, DYNC1LI1, ELAVL4, MRPS6, BEX3, RALGAPA2, DPP7, TBCEL, LRIG1, GUCY1A2, ZCCHC17, MKX, SLC9A5, SLC61A1, LMF1, ACVR2A, H1-4, OGFRL1, BAGE, TMEM59, SETX, UHRF1, APOOL,
PER1, MFAP3L, TYW1, ATXN7, ANKHD1-EIF4EBP3, CLUH, DCP1B, DVL3, GDAP1L1, FOXF1, KLHL25, C2orf66, GPR155, TRAT1, RAB39A, GABPB1, ANXA5, CTCFL, ARHGEF11, SETD7, NRXN2, ENSA, STK25, ARL5A, RPS24,
FAM217B, ATRAID, CENPF, ADAMTS2, YTHDF2, RPL36A-HNRNPH2, ACHE, PTMA, WIPF1, LRRC75A, IGFALS, ARID5B, GPRIN2, UCHL3, LARP6, CCNE1, TXLNGY, C8orf34, EFL1, FBXO42, PLAAT1, ROBO2, E2F2, DPYSL2, COPS5,
DPYSL4, NHSL3, WDR87, BMP6, DLL4, FLAD1, ONECUT1, DHRS3, NR3C2, TRIM44, OTP, GCM2, ARHGEF2, NCAM2, SLC66A2, TNIK, GPR162, ALOX12, SEC22C, ZNF32, DCTN5, SMIM14, TMEM260, STMN1, AP4B1,
NOL4L, ADAMTS5, BCS1L, LEF1, ESR2, SPAG8, LINC01465, USP21, PLPPR4, GSDMB, UCK1, GSS, JKAMP, HROB, IRX3, GJB2, LITAF, DVL1, IRS4, SYVN1, GMPPA, TATDN2, ACTB, H2BC5, LRRC75B,
SEMA6C, CBFA2T3, HES1, DHRS12, PTPRN2, SIRPA, FGF9, COX14, RAD51AP2, H2AC11, SLC34A1, BCL7C, TMC8, MAPK1, PABIR2, CD47, MCM5, NBPF15, LSM11, SLX1A, MINPP1, TMA16, FOXN3, SMAGP, RS1,
DNAJB7, EIF3CL, IFNG, GCA, DCTPP1, DCLK3, VASH1, NME7, TACR1, WRAP73, RTN4RL1, HDGFL2, ZNF101, GGA3, COG1, TRA2B, RBM23, RAD51C, EFHD1, MND1, NHLRC2, ATXN7L3, SUMO1, PDHA1, SAFB2,
ABCG1, OGFOD3, CASD1, NF2, PTPMT1, COQ10A, RMDN3, GBF1, LHX9, GTF2IRD2, HCAR2, FOXO3, PSMB9, ADH6, CHD6, ZNF26, ABCA3, GSK3A, AGO2, HDHD5, KRT79, RAD51, GNAO1, SIX4, CRTC2,
ELL3, NFE2L2, ACTL6A, PXDC1, PTGER2, REV1, LFNG, ALDH7A1, PARD6A, AAAS, GPR158, CEMIP2, YARS1, TWIST2, SEMA5B, SHPK, CHD1, DISP1, SIN3A, ADAMTS9, ANKRD33B, CATSPERD, LIMD2, CENPV, ZNF223,
TLE3, PES1, LSM1, ZNF875, AKR1C3, CPSF7, CTIF, TENT5A, THOC2, UBE2V2, NSD2, PANK1, WIF1, TMEM44, LDLRAD4, UBN1, COL4A6, ZBED4, DDR1, PPIG, INSC, PFN4, NRN1L, COG4, GOLPH3L,
CDK19, DOCK7, BSCL2, FOXA3, NOC2L, MAGEF1, FGF13, DLG2, B4GALT3, NRBP2, BACH2, ZNF589, KDM1B, DOK5, FZD10, LRRC36, TRAM1L1, CERCAM, FBH1, BMP4, TSSK6, CDRT15P3, TUBGCP4, CHMP1A, NUCB2,
APBB2, DAP3, KLC1, KIN, NT5E, PPP1R26, CXCR4, SLC13A5, NUF2, SLC32A1, ST6GALNAC6, GPM6B, SRSF1, MAGI3, TIGAR, EBF3, VPS13D, SUGP2, ZMYM5, CCDC88C, ERCC6, H2AC25, CACNA1H, NUSAP1, ANK1,
TGFBI, TMEM165, EDIL3, ZNF16, URGCP, WASF1, ARFRP1, UBE2O, SLC12A1, GRAMD2B, HOXC11, HS3ST1, GLS2, RALB, CIAO1, TTYH3, HDAC11, PRR20C, PRP4K, CORO7, TMEM130, KRIT1, AGXT, RRAS, NRARP,
C1orf35, MIIP, CYP8B1, RFX3, SUGT1, STAG3L3, MRPL51, UBE4B, MTNAP1, FOSL2, ATXN2L, NEK1, CACNA1E, DACH2, UNKL, SMAD9, DCLRE1B, HSP90B1, PITX3, ATG2A, KATNAL1, DYRK2, HPD, COL9A3, KCNMB3,
PIM1, ZNF418, CLP1, OXCT2, FGF4, NFIA, TGS1, NLRP7, FBXL6, TTN, WWC3, EMC3, GPC2, OVOL2, SLC18A1, MOCOS, ZBED1, PAQR3, CEP83, MAZ, PLIN2, GLCE, FIZ1, YPEL5, BCAR1,
SLC35G5, ADSS1, TMEM244, C8G, PDK1, KCNK13, TMEM38B, GATAD1, SCAF11, LSM3, OST4, P3H4, HDAC9, CAPN2, GALNS, MPLKIP, HLA-E, GALNT13, DRG1, ANXA13, ASS1, EFHD2, FDXR, SKA1, DNAAF6,
SLC4A2, LRRTM3, NTRK2, NEUROG1, CRYZ, FXYD7, KDM4E, STMN3, FAM135B, TCEAL9, INAFM1, BCCIP, NRDE2, TUBB2B, BARX2, THAP11, MAGEB2, NFIL3, SLC39A3, C14orf119, HBEGF, FOSB, PLEKHM3, TP53I11, CYB5D2,
MAFB, RBM24, PGM3, SLC10A3, HOOK3, AFF2, ST20-MTHFS, IQCF6, POLR1E, PCED1B, POLR1F, ENTPD7, PKP1, PROK2, NSA2, SNTA1, KMT5C, NCOA5, CCDC87, PRDM8, KCTD2, NTRK3, NTRK1, RBM10, SMIM19,
MIER1, SHROOM1, KIAA0825, ZC3H12A, RGS17, MRPL17, SLC12A7, FXYD6-FXYD2, CALM2, NKX2-3, MCM6, CCNK, DZIP3, MED31, FOXF2, XKR8, MRPS27, ING1, PHOX2B, NAIF1, SAMD11, PRNP, CD160, CKLF, TGIF2,
LDLRAD3, IRF7, PFKFB4, DPP6, SLC38A12, SLC45A3, CCDC159, PHF11, RAB12, SLC35D3, PUF60, CCL23, SYT8, RNF103, TTYH2, CHST8, IPPK, SERP2, CENPU, ZNF155, NRDC, MRPL36, EME1, IRX2-DT, RHPN1,
HES5, HOXD9, TWNK, GNA15, PMCH, ENKUR, TMEM120A, MGAT2, PDLIM5, MLLT6, ZC3H3, RNF14, DHDDS, C10orf105, PLPP4, POLR2B, HACD1, RNF39, SYNGR1, FHOD1, ITGB8, MSRB1, ATP1A2, TYMP, TAPBP,
SOX14, WNT5A, KIF13A, FGFR4, ZNF486, HOXD8, HIC2, DET1, TMEM183BP, POMT2, KCNMA1, SFTPD, DLGAP5, AP3S1, GTF2A1, FOXJ3, SUPT6H, WARS2, ACE, G6PD, DRC8, PTPN9, VPS13C, CMKLR2, TMEM129,
RAB29, KIAA1217, ZNF502, ADAMTS10, SLC25A32, ZNF646, DDX6, VWC2L, CEP57, BCL2L1, SALL1, PSMA7, ZNF516, CLCF1, ASPG, CCDC50, MDFI, HLTF, RBM33, PRAME, GALNT10, DYNLT1, MIEF2, MIP, SUMO3,
PHOSPHO2-KLHL23, TDRD10, SLC40A1, H2AZ2, AAMDC, EVI5L, MOV10, SEMA4A, TRHDE, CORO2B, SULT1A1, TMEM26, ZNF611, PTOV1, NKD2, ZNF674, LONRF3, BARD1, ZNF7, KIF2C, TRMT2A, AGFG1, MFSD6, CXCL12, ATP6AP1L,
PFKFB2, HPSE2, FBN3, DCAF7, ADK, SFPQ, TLE4, RRP1B, FGF11, DPY19L3, GCLM, DLC1, VGLL2, KIRREL2, ENTPD2, COL16A1, PSMB3, GNAS, SYDE1, CBX2, VANGL1, ETF1, ZNF628, CLIP2, RASGEF1B,
MICU1, HPS6, ZNF384, NDUFS6, BUB1B, USP1, SAXO5, PEX5, ELOB, ZBED8L, WDR45B, EIF4E1B, ATG16L2, CEP290, NPDC1, MRPS18C, ZMYND11, SNTG2, NFU1, ATM, CTLA4, FOXL2NB, EIF5B, SPOPL, INSL6,
PTPRM, CSTF3, GEMIN4, CRYBA2, SCUBE1, ANKRD30B, CHAMP1, DTNA, PCBD1, APH1B, TBXAS1, RNF214, TOX2, SIM1, HECTD1, GTPBP4, SPAG11B, PIGP, NUP50, EMID1, RD3, PIK3R5, KRTAP5-7, SP5, TPPP3,
GGNBP2, STYXL1, FBXW8, SPARCL1, TNRC6A, MMP7, CCDC148, JMJD6, ZNF276, ZNF490, HRCT1, HNRNPC, CTXN1, TACC1, CMIP, SIRT6, CACNG4, LRRC14, B4GALT6, COX18, CREBL2, NME1-NME2, NDUFA11, RALYL, KANSL3,
TMEM253, PLEKHD1, PPARD, NFATC2IP, KCNH8, ERBIN, WDFY4, ITGA2, PGLS, CBX6, STXBP4, ERCC4, TENT5B, B4GALNT4, TRIO, CSRNP3, MFGE8, BET1L, NSUN4, DOK6, ZNF860, PRAMEF11, LINC03040, FMC1, PPARG,
MCM3AP, FEM1A, IFNAR1, RUMY4, HNRNPL, DENND2B, NELL1, FST, CACNB2, DDX39B, ADRA1B, NIF3L1, PRR5, ANKRD20A3P, PLPP2, MGST1, ALDOA, PUSL1, TRIP11, RNH1, SLC27A5, CLCN2, MPG, DOCK9, ATN1,
GAB1, ZFPM1, MEIOB, GFPT2, FBXO33, FUOM, EOLA1, TXNDC12, CHODL, LIG3, TOPAZ1, NDUFB2, EPB41L2, KDM2A, PLEC, CFAP20DC, ATP5ME, SLC25A24, LYRM7, KHK, GNL1, GAK, WBP2, ANXA8, GATA1,
POLR3A, PANK3, UBLCP1, MAP2K2, POLR3D, MBD1, POTEC, THAP5, FAM117B, DHRSX, EAF1, PLEKHG2, PUM3, TTK, GGPS1, RASGRP2, CYBC1, CEP41, NPY5R, KLRG2, PPEF2, KCND2, UBE2Q1, SH2D4B, RMI2,
ABCG2, AGRN, SIK2, CLSPN, PHC1, SBSPON, GPR137B, FAM168A, TGFBR1, PPDPF, FOXN4, TMEM263, CXXC5, GTF2E1, SMC4, ANKRD34C, GPC4, DNAJB6, MCHR2, ZNF564, TMTC1, ZBTB41, INHA, B4GALT4, EGR1,
POFUT3, HIRA, ASF1B, VMA12, ABRACL, AHNAK2, CCNG2, OXSR1, MYH1, CD5, RORA, AFF3, MRE11, METTL2A, SEC11C, CHGA, GOLM2, SRR, ARC, NALF2, DGCR8, MYL1, DSTN, CYTH1, ASNS,
AP4M1, ST8SIA2, TCOF1, NEK6, THRAP3, AP4E1, TM2D3, ZFTA, NAB2, LTN1, RHOT2, IGDCC4, MTHFD1, ACOX3, SRPRA, CDCA7, FOXRED1, PGLYRP4, GSTZ1, CBLN4, NAF1, ZBTB35, GSTCD, ZFP36L2, CHCHD4

Link: http://www.ncbi.nlm.nih.gov/gene/1869
